Transcription factor: ZNF146 (zinc finger protein 146)
Species: Homo sapiens
Database: TransmiR v3, ChIP-seq

Level 1: binding at a predicted promoter (22):
hsa-mir-6715a hsa-mir-4793 hsa-mir-8089 hsa-mir-3686 hsa-mir-6843 hsa-mir-6838 hsa-mir-7978 hsa-mir-582 hsa-mir-664a hsa-mir-6859-1 hsa-mir-4662a hsa-mir-12136 hsa-mir-4684 hsa-mir-1229 hsa-mir-4536-2 hsa-mir-7-3 hsa-mir-6088 hsa-mir-5089 hsa-mir-302e hsa-mir-6859-3 hsa-mir-4706 hsa-mir-3974

Level 2: binding at a promoter supported by high-throughput data (4):
- hsa-mir-4485
- hsa-mir-4518
- hsa-mir-548d-1
- hsa-mir-6866
